Organism: Homo sapiens
Source: DGIdb

Targets (15):
- CSF2 (colony stimulating factor 2): NCI
- CD86 (CD86 molecule): NCI
- KCNA5 (potassium voltage-gated channel subfamily A member 5): NCI
- THPO (thrombopoietin): DTC
- ABCB1 (ATP binding cassette subfamily B member 1): NCI, PharmGKB
- TAC1 (tachykinin precursor 1): NCI
- CYP2J2 (cytochrome P450 family 2 subfamily J member 2): inhibitor; GuideToPharmacology, PharmGKB
- CYP3A4 (cytochrome P450 family 3 subfamily A member 4): PharmGKB
- MTOR (mechanistic target of rapamycin kinase): DTC
- KCNH2 (potassium voltage-gated channel subfamily H member 2): blocker; DTC, GuideToPharmacology, PharmGKB
- KCNH1 (potassium voltage-gated channel subfamily H member 1): blocker; GuideToPharmacology
- GMNN (geminin DNA replication inhibitor): DTC
- HTT (huntingtin): DTC
- HRH1 (histamine receptor H1): inhibitor; ChEMBL, GuideToPharmacology, TEND, TdgClinicalTrial
- CXCL8 (C-X-C motif chemokine ligand 8): NCI

Compound: TERFENADINE
